LINC02356
Homo sapiens, Enrichr library lncHUB lncRNA Co-Expression

Set type: genes whose expression correlates most with the named gene across public RNA-seq samples
Resource: https://amp.pharm.mssm.edu/lnchub/

Genes (100):
NAA38 BGLAP PET100 PMFBP1 TSR3 MRPL55 B3GAT3 NR2C2AP NDUFAF8 LAMTOR2 LAMTOR4 LSMEM2 RNF181 RFXANK PAXX CCDC142 CHMP6 SYCE1L TEN1 EDF1 TCIRG1 BAD MRPL54 NUDT18 BCL7C
ATP5ME FAM174C MRPL23 SWI5 BLOC1S1 CDPF1 MRPL28 PMF1-BGLAP GPATCH3 SURF2 ACP5 MRPL27 FDX2 RAD9A HSCB AARSD1 TMEM219 TSSC4 SF3B5 MBLAC1 ARL6IP4 CDC26 MZT2B INAFM1 MYL5
MMP9 MRPL52 RPS19BP1 MATK REX1BD PHETA1 DPM3 NDUFA13 RNASEH2C P2RY11 ROMO1 ZNHIT1 MGMT PHPT1 LENG1 ZNF524 MPND TFPT FAM50A ATP5F1D BACC1 SNRNP35 NDUFA11 BRICD5 JOSD2
MICOS13 UQCC3 YBEY GADD45GIP1 NDUFA3 CCS CCDC107 ZNF593 COPS9 DNLZ STX8 C1orf50 ZFAND2B NDUFB10 AURKAIP1 ELOB PTGES3L-AARSD1 PANX3 NFKBIL1 MRPL53 SAC3D1 NDUFB1 CCDC12 NOSIP NENF
